Organism: Homo sapiens
Source: Rat Genome Database disease ontology annotations
Evidence codes: EXP inferred from experiment

Genes annotated directly (1):
- POU5F1 (POU class 5 homeobox 1): EXP from CTD PMID:18440631

Further genes annotated to more specific terms (10):
- CGA (glycoprotein hormones, alpha polypeptide)
- EFTUD2 (elongation factor Tu GTP binding domain containing 2)
- KHDC3L (KH domain containing 3 like, subcortical maternal complex member)
- MEI1 (meiotic double-stranded break formation protein 1)
- MLH1 (mutL homolog 1)
- MMP2 (matrix metallopeptidase 2)
- MSH2 (mutS homolog 2)
- NLRP7 (NLR family pyrin domain containing 7)
- PDGFRB (platelet derived growth factor receptor beta)
- TOP6BL (TOP6B like initiator of meiotic double strand breaks)

Disease: gestational trophoblastic neoplasm
A group of diseases arising from pregnancy that are commonly associated with hyperplasia of trophoblasts (TROPHOBLAST) and markedly elevated human CHORIONIC GONADOTROPIN. They include HYDATIDIFORM MOLE, invasive mole (HYDATIDIFORM MOLE, INVASIVE), placental-site trophoblastic tumor (TROPHOBLASTIC TUMOR, PLACENTAL SITE), and CHORIOCARCINOMA. These neoplasms have varying propensities for invasion and spread.
Identifier: DOID:3590
Synonyms: gestational trophoblastic disease; gestational trophoblastic diseases; gestational trophoblastic neoplasia; gestational trophoblastic neoplasms
Parent terms: is a endometrial cancer; is a trophoblastic neoplasm
Child terms with annotated genes: Hydatidiform Mole (10)
